# MP:0003830 abnormal testis development

Organism: Mus musculus
Source: Enrichr library MGI Mammalian Phenotype 2017
Set type: genes associated with a phenotype

Genes (16):
Acvr2a, Atm, Cep63, Clcn2, Dmrt1, Dmrtc2, Fshr, Gadd45g, Hhat, Kif18a, Lrp2, Map3k4, Nr5a1, Sgta, Slc14a1, Smpd3
